Organism: Homo sapiens
Source: Harmonizome dataset CM4AI U2OS Cell Map Protein Localization Assemblies
Set type: biological term
Association: protein-biological term associations from integrated AP-MS interactions and IF imaging
Measurement: association by data aggregation

Genes (36):
RBM23, TANC2, HSDL1, UNC13B, TRIM32, SCN3B, PKN2, WDR37, VIM, CARD10, PLEC, RGS14, RCAN1, RWDD4, DISC1, PTPRE, PJA2, APOBEC3C, PGM2, PHLDB2, CLK3, KIF3C, PSMD10, THADA, ZYG11B,
EXD2, BAG2, USP47, DNAJA2, ALS2, TOM1L2, NES, C19orf25, DTNA, RB1CC1, SPINT2

Gene set: Intermediate filaments
